1 NM-PP1 (PP1 Analog II)
Homo sapiens, DSigDB

Evidence: kinase inhibitor profiling, MRC panel

Targets (9):
- CSK (C-terminal Src kinase): 6.0% of control activity at 10.00uM
- PRKD1 (protein kinase D1): 13.0% of control activity at 1.00uM; 3.0% of control activity at 10.00uM
- MAPK14 (mitogen-activated protein kinase 14): 8.0% of control activity at 10.00uM
- MAPK11 (mitogen-activated protein kinase 11): 15.0% of control activity at 10.00uM
- PRKACA (protein kinase cAMP-activated catalytic subunit alpha): 7.0% of control activity at 10.00uM
- SRC (SRC proto-oncogene, non-receptor tyrosine kinase): 7.0% of control activity at 10.00uM
- CSNK1D (casein kinase 1 delta): 14.0% of control activity at 10.00uM
- LCK (LCK proto-oncogene, Src family tyrosine kinase): 3.0% of control activity at 10.00uM
- STK3 (serine/threonine kinase 3): 9.0% of control activity at 10.00uM
